Organism: Homo sapiens
Source: Harmonizome

negative regulation of nuclease activity: GZMA, NEIL1, TMBIM6
  Any process that stops or reduces the rate of nuclease activity, the hydrolysis of ester linkages within nucleic acids. (Gene Ontology, GO_0032074)
negative regulation of dna demethylation: DPPA3, TRIM28
  Any process that stops, prevents or reduces the frequency, rate or extent of DNA demethylation. (Gene Ontology, GO_1901536)
coenzyme a transmembrane transport: SLC25A17, SLC25A42
  The process in which coenzyme A is transported from one side of a membrane to the other by means of some agent such as a transporter or pore. Coenzyme A, 3'-phosphoadenosine-(5')diphospho(4')pantatheine, is an acyl carrier in many acylation and acyl-transfer reactions in which the intermediate is a thiol ester. (Gene Ontology, GO_0035349)
histone h3-s28 phosphorylation: AURKB, RPS6KA4, RPS6KA5
  The modification of histone H3 by the addition of an phosphate group to a serine residue at position 28 of the histone. (Gene Ontology, GO_0043988)
retinal pigment epithelium development: IHH, MED1, PAX2, RARB, RARG, TBC1D32
  The progression of the retinal pigment epithelium over time, from its initial formation to the mature structure. The retinal pigment epithelium is the melanin-containing layer of cells between the retina and the choroid that absorbs scattered and reflected light and removes waste products produced by the photoreceptor cells. (Gene Ontology, GO_0003406)
positive regulation of dermatome development: WNT1, WNT3A, WNT4
  Any process that increases the rate, frequency, or extent of the progression of the dermatome over time, from its initial formation to the mature structure. The dermatome is the portion of a somite that will form skin. (Gene Ontology, GO_0061184)
protein localization to basolateral plasma membrane: CAV1, LIN7A, LIN7B, LIN7C, PDZD11
  A process in which a protein is transported to, or maintained in, a location within a basolateral plasma membrane. (Gene Ontology, GO_1903361)
beta-amyloid clearance: LRP1
  The process in which beta-amyloid is removed from the brain via receptors. (Gene Ontology, GO_0097242)
pyrimidine nucleoside diphosphate metabolic process: CMPK1, CMPK2, DTYMK, ENTPD4
  The chemical reactions and pathways involving pyrimidine nucleoside diphosphate, a compound consisting of a pyrimidine base linked to a ribose or deoxyribose sugar esterified with diphosphate on the sugar. (Gene Ontology, GO_0009138)
negative regulation of vitamin metabolic process: AKR1C3, CYP27B1, GFI1, NFKB1, SNAI1, SNAI2
  Any process that stops, prevents, or reduces the frequency, rate or extent of the chemical reactions and pathways involving a vitamin, one of a number of unrelated organic substances that occur in many foods in small amounts and that are necessary in trace amounts for the normal metabolic functioning of the body. (Gene Ontology, GO_0046137)
basophil activation involved in immune response: PI4K2A
  A change in morphology and behavior of a basophil resulting from exposure to a cytokine, chemokine, soluble factor, or to (at least in mammals) an antigen which the basophil has specifically bound via IgE bound to Fc-epsilonRI receptors, leading to the initiation or perpetuation of an immune response. (Gene Ontology, GO_0002276)
negative regulation of exosomal secretion: VPS4B
  Any process that stops, prevents or reduces the frequency, rate or extent of exosomal secretion. (Gene Ontology, GO_1903542)
cellular response to copper ion starvation: AOC1
  Any process that results in a change in state or activity of a cell (in terms of movement, secretion, enzyme production, gene expression, etc.) as a result of deprivation of copper ions. (Gene Ontology, GO_0035874)
septin ring organization: ANLN
  Control of the formation, spatial distribution, and breakdown of the septin ring. (Gene Ontology, GO_0031106)
triglyceride-rich lipoprotein particle clearance: APOC1, APOC2, APOC3, APOE, LIPC, LMF1
  The process in which a triglyceride-rich lipoprotein particle is removed from the blood via receptor-mediated endocytosis and its constituent parts degraded. (Gene Ontology, GO_0071830)
positive regulation of histone phosphorylation: CCNB1, CDK9, IL1B, MAPK3, RPS6KA4, RPS6KA5
  Any process that activates or increases the frequency, rate or extent of the addition of one or more phosphate groups to a histone protein. (Gene Ontology, GO_0033129)
positive regulation of rna interference: XPO5
  Any process that activates or increases the frequency, rate or extent of RNA interference. (Gene Ontology, GO_1900370)
glyoxal metabolic process: PARK7
  The chemical reactions and pathways involving glyoxal. (Gene Ontology, GO_1903189)
pre-b cell allelic exclusion: ATM, RAG1, RAG2
  Expression of a single heavy chain allele during pre-B cell differentiation. (Gene Ontology, GO_0002331)
regulation of cardiolipin metabolic process: STOML2
  Any process that modulates the frequency, rate or extent of cardiolipin metabolic process. (Gene Ontology, GO_1900208)
development of secondary sexual characteristics: B4GALT1, BAX, IRF2BPL, STAT5A, STAT5B
  The process whose specific outcome is the progression of the secondary sexual characteristics over time, from their formation to the mature structures. In humans, these include growth of axillary, chest, and pubic hair, voice changes, testicular/penile enlargement, breast development and menstrual periods. Development occurs in response to sex hormone secretion. (Gene Ontology, GO_0045136)
endoplasmic reticulum-golgi intermediate compartment organization: GBF1, STX17
  A process that is carried out at the cellular level which results in the assembly, arrangement of constituent parts, or disassembly of the endoplasmic reticulum (ER)-Golgi intermediate compartment. (Gene Ontology, GO_0097111)
positive regulation of snare complex assembly: CLTRN
  Any process that increases the frequency, rate or extent of assembly of the SNARE complex. The SNARE complex is a protein complex involved in membrane fusion; a stable ternary complex consisting of a four-helix bundle, usually formed from one R-SNARE and three Q-SNAREs with an ionic layer sandwiched between hydrophobic layers. (Gene Ontology, GO_0035543)
negative regulation of protein refolding: BAG5, PDCL, ST13
  Any process that decreases the rate, frequency, or extent of protein refolding. Protein refolding is the process carried out by a cell that restores the biological activity of an unfolded or misfolded protein, using helper proteins such as chaperones. (Gene Ontology, GO_0061084)
argininosuccinate metabolic process: ASS1
  The chemical reactions and pathways involving argininosuccinate, 2-(N(omega)-arginino)succinate, an intermediate in the ornithine-urea cycle, where it is synthesized from citrulline and aspartate. (Gene Ontology, GO_0000053)
negative regulation of erythrocyte apoptotic process: EPO
  Any process that stops, prevents or reduces the frequency, rate or extent of erythrocyte apoptotic process. (Gene Ontology, GO_1902251)
positive regulation of receptor binding: MMP9, NRP1, PLCL1, PLCL2
  Any process that activates or increases the frequency, rate or extent of a protein or other molecule binding to a receptor. (Gene Ontology, GO_1900122)
post-chaperonin tubulin folding pathway: RP2, TBCA, TBCC, TBCD, TBCE
  Completion of folding of alpha- and beta-tubulin; takes place subsequent to chaperonin-mediated partial folding; mediated by a complex of folding cofactors. (Gene Ontology, GO_0007023)
trna dihydrouridine synthesis: DUS1L, DUS2, DUS3L, DUS4L
  The process whereby a uridine in a transfer RNA is converted to dihydrouridine. (Gene Ontology, GO_0002943)
ossification involved in bone remodeling: CTHRC1, TGFB1, TGFB3
  The formation or growth of bone or of a bony substance, or the conversion of fibrous tissue or of cartilage into bone, involved in response to injury or other physical, physiological or environmental stress stimuli. (Gene Ontology, GO_0043932)

Collection: GO Biological Process Annotations 2015
